Organism: Homo sapiens
Source: miEAA, miRTarBase mature

microRNAs (24):
- hsa-miR-6499-3p
- hsa-miR-425-3p
- hsa-miR-222-3p
- hsa-miR-484
- hsa-miR-651-3p
- hsa-miR-5190
- hsa-miR-4738-3p
- hsa-miR-532-5p
- hsa-miR-1322
- hsa-miR-4496
- hsa-miR-615-3p
- hsa-miR-193b-3p
- hsa-miR-27b-3p
- hsa-miR-320a-3p
- hsa-miR-5581-5p
- hsa-miR-4477b
- hsa-miR-1251-3p
- hsa-miR-455-3p
- hsa-miR-193a-3p
- hsa-miR-205-5p
- hsa-miR-6516-5p
- hsa-miR-1301-3p
- hsa-miR-4297
- hsa-miR-337-5p

microRNA set: MDH2
